protein acylation
Mus musculus, Gene Ontology annotations

The addition of an acyl group, any group or radical of the form RCO- where R is an organic group, to a protein amino acid.

Identifier: GO:0043543
Synonyms: protein amino acid acylation
Parent terms: is a protein modification process
Child terms with annotated genes: protein acetylation (42); protein octanoylation (1); protein palmitoylation (25); protein myristoylation (4); protein palmitoleylation (1); protein decanoylation (1); peptidyl-lysine propionylation (1); peptidyl-lysine glutarylation (1); peptidyl-lysine crotonylation (1); peptidyl-lysine butyrylation (1)
Aspect: biological process
Evidence codes: IDA direct assay

Genes annotated directly (1):
- Mboat4 (membrane bound O-acyltransferase domain containing 4): involved in, IDA PMID:22975052

Further genes annotated to more specific terms (72):
Naa11, Zdhhc5, Zdhhc2, Nat8, Clip3, Naa80, Nmt1, Zdhhc17, Zdhhc3, Aanat, Zdhhc7, Naa20, Zdhhc21, Zdhhc12, Ppm1b, Kat5, Zdhhc9, Ankrd11, Zdhhc1, Shh, Zdhhc11, Esco2, Zdhhc15, Hhat, Zdhhc14,
Abcg2, Porcn, Crebbp, Nat8f1, Nat8f5, Por, Dscc1, Zdhhc16, Nupr1, Abcb1b, Nmt2, Ep300, Esco1, Kat2b, Smc5, Kat7, Zdhhc18, Ppm1a, Kat2a, Bloc1s1, Zdhhc23, Gtf2b, Kat6a, Nat8f4, Map6d1,
Nat10, Smo, Slc39a13, Ing4, Atat1, Zdhhc22, Zdhhc19, Naa50, Naa60, Sphk1, Nat8f2, Clock, Bag6, Glul, Zdhhc6, Kif3a, Fcor, Selenok, Zdhhc8, Sirt1, Zdhhc20, Ing5
